# WAY-625370

Organism: Homo sapiens
Source: Probes & Drugs

Targets (4):
- ALDH1A1 (aldehyde dehydrogenase 1 family member A1): biochemical pActivity 5.0
- LMNA (lamin A/C): biochemical pActivity 4.85
- MAPT (microtubule associated protein tau): biochemical pActivity 5.1
- RORC (RAR related orphan receptor C): biochemical pActivity 4.9
